Disease: interleukin-1 receptor antagonist deficiency
Species: Rattus norvegicus
Database: Rat Genome Database disease ontology annotations
Description: An autoinflammatory disease characterized by joint swelling and pain, pustular rash, oral mucosal lesions, and fetal distress that has material basis in homozygous mutation in the IL1RN gene on chromosome 2q14.
Identifier: DOID:0061225
Synonyms: autoinflammatory disease due to interleukin-1 receptor antagonist deficiency; Chronic recurrent multifocal osteomyelitis 2, with periostitis and pustulosis; CRMO2; deficiency of interleukin(IL)-1 receptor antagonist; Deficiency of Interleukin-1 Receptor Antagonist; deficiency of interleukin-1 receptor antagonist (DIRA)
Parent terms: is a autosomal recessive disease; is a chronic recurrent multifocal osteomyelitis; is a Hereditary Autoinflammatory Diseases; is a periostitis
Evidence codes: ISO sequence orthology

Genes annotated directly (2):
- Il1rn (interleukin 1 receptor antagonist): ISO from OMIM; ISO from ClinVar PMID:16519819
- Nfkbia (NFKB inhibitor alpha): ISO from ClinVar
